Organism: Drosophila melanogaster
Source: FlyEnrichr library GO Molecular Function 2018
Set type: genes annotated to a Gene Ontology molecular function

Genes (17):
eIF2alpha, CG9863, CG30412, sta, Rack1, clu, CG3092, kra, RpS21, CG3776, pelo, CG5116, P32, orb, mIF3, eIF2A, orb2

Gene set: ribosome binding (GO:0043022)
